lymph node disease
Homo sapiens, Harmonizome dataset GWASdb SNP-Disease Associations

Link: http://jjwanglab.org/gwasdb/gwasdb2/gwasdb2/go_trait/DOID:9942
Set type: disease
Association: gene-disease associations by manual GWAS curation
Measurement: genetic association by data aggregation from genome-wide association and other genetic association studies

Genes (113):
ITPKC, BLK, FCGR2A, PREX1, KCNN2, CENPU, SLC35F5, IRF8, IL1RAP, TECRL, BUD31, ZSCAN25, ATP5MF, MED30, HLA-DRA, LDLRAD3, SGCD, NAALADL2, CADPS, DNM3, PRKAB1, ZFHX3, PELI1, SLC39A13, GCOM1,
CLEC3A, ZNF655, PTCD1, TFCP2, TMEM233, TANC2, ZNF717, MLIP, CD40, CASK, RIMS2, KCNK3, CACNA2D4, ERC2, NCK2, TLL1, DELEC1, VIL1, RAB4B, FHIT, SMC5, RAPGEF1, FSTL4, BTBD1, LOC100130301,
HLA-DOB, SNRPA, ROBO1, SHC4, LOC100287329, PPM1L, PXDNL, DDX60L, ZNF536, CLCN3, LOC285692, DAB1, EBF2, PROKR2, MKLN1, ROR2, HLA-DQA2, RBP2, COL4A2, NUMBL, TSBP1, PDGFD, ERBB4, RELN, RDH16,
GABRR1, TTC1, EGLN2, MYRIP, CADM1, HS6ST3, HLA-DQB2, HEG1, DLK1, MAD1L1, LOC100507291, CSMD1, ARPP21, ERAP1, FLT1, HCG23, BMPER, EPB41L4B, ALDH1A2, HNRNPA3, PRKN, PTPN4, HEATR5B, PRICKLE1, LINC01630,
SCGN, MTCH2, ZFPM2, FAM184A, CLEC4A, NCOA5, KLC1, CARMIL1, SLC6A6, CCDC186, HRH2, TDRD1, FAM167A
